# Driver genes in GIST

Organism: Homo sapiens
Source: IntOGen compendium of mutational cancer drivers

Drivers (9):
- BRAF (B-Raf proto-oncogene, serine/threonine kinase): activating, (3% of 64 samples, HARTWIG_WGS_GIST_2023)
- CHD2 (chromodomain helicase DNA binding protein 2): loss of function, (5% of 64 samples, HARTWIG_WGS_GIST_2023)
- KIT (KIT proto-oncogene, receptor tyrosine kinase): activating, (69% of 64 samples, HARTWIG_WGS_GIST_2023)
- LRP1B (LDL receptor related protein 1B): activating, (5% of 64 samples, HARTWIG_WGS_GIST_2023)
- MAX (MYC associated transcriptional regulator X): loss of function, (3% of 64 samples, HARTWIG_WGS_GIST_2023)
- NF1 (neurofibromin 1): loss of function, (3% of 64 samples, HARTWIG_WGS_GIST_2023)
- RB1 (RB transcriptional corepressor 1): loss of function, (6% of 64 samples, HARTWIG_WGS_GIST_2023)
- SETD2 (SET domain containing 2, histone lysine methyltransferase): loss of function, (3% of 64 samples, HARTWIG_WGS_GIST_2023)
- TP53 (tumor protein p53): activating, (6% of 64 samples, HARTWIG_WGS_GIST_2023)

Parent terms: is a Cancer driver genes, all tumour types
